Organism: Homo sapiens
Source: Enrichr library Enrichr Users Contributed Lists 2020
Set type: gene lists contributed by users
Resource: https://maayanlab.cloud/Enrichr

Genes (990):
DGKG, UBE2L6, C5AR1, IFIT1B, MFN2, SLC2A6, TUBA1A, IFI35, JAK2, TNFRSF13B, GPM6B, PF4, ZEB2, MMP13, ADIPOQ, KLHL21, EIF2AK2, UGGT2, PRSS22, RBPJ, SRGN, C5AR2, PDE4B, WDR45, KLF15,
CXCL1, TRPS1, PPIB, PRCP, GSAP, RPS6KA3, NACA, ENTHD1, CORO6, SH3BP2, MMP3, LTBP1, PIK3CG, NCCRP1, IKBIP, GNAI2, P2RY6, AGAP3, BARX2, EMP2, TLR6, ABCA12, IL18R1, PKD1L2, APOD,
MMGT1, TIMD4, OLFM4, CD200R1, ITGB1BP2, NRP1, MYH3, GBP2, CAMK2N1, VLDLR, HGF, BCL3, MXD1, TCAP, HAUS8, APLN, TNFRSF1B, OGFR, GADD45B, TOR1AIP1, CTXN3, CD274, LCE1C, C4B, SOCS3,
ELOVL5, ERAP1, ABI3BP, TAP2, PTPN12, NCEH1, IL1RAP, G2E3, CSF2RB, ALDH3B1, NLRP3, EEF2, NEU1, PROKR1, SLC9A9, ME2, IFITM3, PNPLA7, IL1RN, SGCA, SLIT2, RPS6KA2, NFIX, RCN3, LYST,
OLR1, HIP1, PLD4, ADORA2A, SLC25A22, LYN, SERHL2, ADAMTS5, MSRA, CCL4L1, MAP4K1, SLC7A11, TRAFD1, FCER1G, ATP12A, TAPBP, MISP, SLC25A12, PTPRC, SELPLG, PARP9, IQGAP1, IFITM2, HRH2, AMDHD2,
NFKBIE, ADAMTS9, NCF2, PYGL, GSR, SLC13A3, FCGR2B, LACC1, RAP2B, PFKM, FCGRT, YWHAH, GSDMC, TRAF1, KCNA3, PROSER2, PLCB2, ARID5A, SNX10, SPATC1, SUN2, GABBR1, LRRC30, ADAM12, EMB,
DLG5, SYCP2, CXCL9, SEMA4D, PDE4DIP, F5, WAS, LSP1, VIM, MYH13, XYLT1, MLKL, CNN2, DKK2, AICDA, MDFIC, GYS1, TREM1, MYH1, CD177, DENND1C, GP1BB, SLC16A2, DMXL2, LGALS9,
MAN1C1, ADORA3, FHL3, ARHGAP44, FYCO1, CALD1, ASPRV1, GALNS, CLEC7A, RAC2, ITGB7, CIMAP1D, RAP1B, CFL1, HNRNPCL4, IL22RA2, CDHR3, PSTPIP1, SHC2, TNK2, MYOT, CDH23, CCR5, PRRX2, GLA,
ASB16, CXCL6, C4B_2, KCNJ18, LMNB1, AIDA, RYR1, MS4A7, TRIM10, CYTH4, ITGAV, APLNR, CCL5, ESD, NPL, ALOX5AP, PAG1, PPP1R3D, ST8SIA4, MOV10, SNTA1, ANGPTL7, CD101, SLC15A3, DDX60,
IFITM1, GSTA2, CLN3, IRAK2, CCDC126, AP2A2, ST6GALNAC4, CSF3R, SNX33, CTSG, SCARB1, HNRNPCL2, FKBP11, PTPN18, SLC5A8, PICALM, SNAP23, BST2, NFE2, APOL6, SERHL, ACTB, CXCL5, GABARAP, SLPI,
PSAP, TNFSF14, SAMD9L, LGALS1, LUM, APOBEC2, FBXO39, STAT5A, TRIM56, RBM47, CASZ1, LGALS9C, CD33, RET, PLOD2, IGSF6, HNMT, TARM1, RAP1BL, GPSM3, PGAM2, CLTC, CSF1R, NCKAP1L, SNORD61,
ETS1, GBP4, OSTF1, AGRN, PTX3, ATP8B4, OSGIN1, P2RY4, RAB8B, ATP2B1, BEND4, RUNX1, CDC27, CD44, GALNT15, CD300A, MET, CHL1, PIK3AP1, RSAD2, PRSS8, USP41P, AOX1, CD300LD, IQSEC1,
ANTXR2, BICC1, GMFB, TDRD7, ATP6V1C1, KLK6, BIN1, TRIM26, GMIP, DOCK10, PPP1R3B, GUSB, JPH2, ENTPD3, LGMN, ARMCX2, PARP12, BTK, SLC43A3, MSRB1, TIMP1, PARP3, LAT2, GAS2L3, ORAI2,
NNMT, PAPLN, MB, TSPO, P4HA3, CDC42, RAB32, IL7R, ARG2, CALCOCO1, LRRC8E, ITGAL, NDRG2, NAP1L1, TAP1, PTN, TYROBP, AGPAT3, CSF1, PTGER2, LASP1, TMEM52, MSN, CAP1, IL33,
MX1, PSME1, NRROS, HNRNPC, TBKBP1, PID1, GPLD1, F13A1, IPCEF1, CD93, IFI44, SLC2A14, DCLK1, CAMSAP3, IFNAR2, CHCHD10, GPR68, CORO1A, ALDH1A2, FLT3, SELE, ARSG, POFUT2, FGF2, ADAM17,
FEM1A, SH2D3C, LITAF, VGLL2, FES, RBMS3, HCLS1, SNCA, BEST1, CD200R1L, TGFBI, HIF1A, CKM, PARP10, THBS1, C1RL, PBK, FCGR2C, NAPSA, PLAC8, KCNJ12, ATP1A2, SH3BGRL, CALM1, IFI30,
IKZF1, ANK3, OSBPL8, ISG15, ZBP1, JPH1, CCL3L1, SMARCA1, IL10RB, DOCK2, FCRLB, ABHD12B, PML, ARPC5, LCP2, SNX3, CYBA, CTSS, CD80, CCL4, SNAI3, SMPD3, SIGLEC6, PDZK1IP1, SORBS3,
PAK2, DENND4A, MYD88, GBP3, TNNT3, SNX20, RAMP2, PTGER4, CD53, MYH9, SV2B, MAP1LC3A, CLDN23, ATP1A3, RNF150, BCL9L, RLF, PLSCR1, AGPS, EMILIN1, F7, COL12A1, ADGB, ARHGAP9, CCL7,
AXL, EPYC, PLEKHA7, DIO2, ARPC3, S100A8, PTP4A3, SPATA13, FGF6, MRPL33, NEB, SELL, DHRS13, C2, ACTR3, LCE3D, MARCKS, TREML2, CXCR1, SH2B2, CD300LF, EMILIN2, PYGM, PSMB8, ARL11,
SNTB2, TUBA1B, ADAM8, NPR1, RND1, IFI27L2, SASH3, IL1R1, LY6D, SNX6, PPM1H, TRPC6, ITGAM, APAF1, CAMK1, SLC2A3, HERC6, CCR3, LCE3A, TNFAIP2, MFSD1, SPATS2L, TALDO1, STMN2, LRRC8D,
FNDC3B, CPXM1, LCE3C, BCL2L11, TRIM54, ZC3H12D, FGD3, SLC28A2, AGTPBP1, PI15, TRPM4, FEM1C, IFIT1, IRAK4, GNPDA1, TGFBR1, ARHGDIB, JAK3, DOK3, PDPN, GRIA3, KDELR2, MYOZ1, SLCO4A1, LST1,
PDGFC, SDCBP, CMYA5, STAT2, CARD9, CLEC4E, RRAD, S1PR3, GNPTAB, TMEM156, RAB20, PLXNC1, CCL4L2, SBNO2, SEMA6D, CASS4, SH2D6, ATP2A1, NUDT17, SNORD123, IFNGR2, PTK2B, LAMC3, RXRA, PLEKHO2,
DRAM1, IL17RA, WIPF1, NLRC5, CD84, MGAM, NINJ1, CCL3, NEK6, CYP7B1, XDH, GREM2, MEFV, RFTN1, TRPM2, LMOD2, DUOX2, JSRP1, GALNT10, SNX18, SPI1, IFNAR1, CCL3L3, SYK, RNF25,
OSM, TMEM38A, RASGRP4, PMAIP1, MYOM1, RPL3L, B3GNT5, CCR1, ACTG2, IL1R2, SP140, TACSTD2, CD163, ENO3, SSR1, TTYH1, CASP14, SULF1, PADI4, PLEK, THEMIS2, IL12RB1, IFIH1, IRF9, RNF114,
KCNC1, CST6, F10, PRR5L, FOXF1, SLC16A1, ARHGAP15, DTX3L, SMIM3, CXCL10, CELSR3, CD300LB, MYBPC1, PRKCB, TGM2, STT3A, DDAH1, SLC7A7, SOD3, CLCA1, PLA2G7, CDSN, TRAM1, SHISA5, KCNAB2,
CMPK2, GLIPR1, FCGR2A, IL6ST, STOML1, RAB27A, DHRS9, UBA7, PARVG, GNGT2, PILRB, TMEM8B, HAVCR2, FGFR3, CXCR4, CD68, WDFY4, MYO1F, SMCHD1, GPR141, FAM114A1, CCRL2, EPN3, PPT1, ITGB2,
GPRC5C, GFPT1, PIK3IP1, TOR3A, CREM, NFAM1, COL27A1, ART3, EPS8L2, IPO13, VAV1, NFATC4, IER3IP1, PTPN6, HELZ2, ADAM22, CTSZ, SPTB, VSTM5, STX11, ALCAM, KCTD12, SOAT2, SMOX, FILIP1,
RNF128, ANKRD9, NMI, PLIN4, ITGAX, CYP27A1, NABP1, ENTPD1, IL18RAP, PIK3CD, PSMB10, TLR4, COL15A1, LRRC39, HTR7, HOXD13, CAMK4, EFHD2, ZNFX1, MARCKSL1, PLCB1, APOC2, DOCK6, GRHL3, ANKRD66,
GBA2, TNFSF10, PLAUR, CXCR2, NSMCE1, TREML4, TFEC, STAT1, LHFPL2, TNNT1, ELOVL3, RUNX3, IL13RA1, HGSNAT, SLC2A4, PSMB9, PPL, BIN2, ACSBG1, GBP7, CERS6, ADAR, SKAP2, SH3KBP1, GPR35,
HNRNPH2, IFIT2, RILPL2, TPM4, CSF2RA, SIRPA, TMSB4X, LCP1, CLEC11A, BCKDHA, TRIM21, ARHGAP4, KLK11, FBXL5, TOP2A, TOR1AIP2, DNASE1L2, REEP4, SAMSN1, IL2RG, HCAR3, SLC45A4, FBN1, NEURL3, OBSCN,
COTL1, DPEP1, TMEM86A, RHOH, PNPLA2, COL8A1, KANK3, RNF39, PLEKHA4, SPP1, ADCY7, LCE1E, LCE1B, CCR2, PTAFR, SLC26A11, IGF1, TMEM71, FGR, MYO5A, GOLM1, PF4V1, LGALS4, B4GALT6, SULT2B1,
CCL2, USP18, HEXA, IL18BP, IL10RA, LAPTM5, GPR146, GPSM1, RNF213, SLC41A2, GBP5, STAB1, CDK6, CDK20, CLCN1, CXCL3, MALT1, RNF144A, ABR, PHKA2, RNF130, ADAMTS4, MAP3K5, IFI27, LY9,
KLK7, CYBB, CFP, SMIM15, IL1B, SLC1A3, FAM111A, LCE3E, EFEMP2, HAP1, ITGA4, BCAT1, DAB2, LDLRAD4, FBLIM1, GSTA3, FAM217B, MCFD2, CXCL2, STXBP6, GPR55, GBP1, RASSF2, ADORA2B, ANKRD33B,
SGSH, TLR3, NCF4, ELK3, SLC6A9, HTRA3, KNTC1, C4A, SRL, SORL1, FMNL1, NLGN2, CLEC4D, CTSC, TBX15, G0S2, CD244, CCL18, RORC, HIP1R, CCDC146, TMEM63B, MCEMP1, NUSAP1, PCSK5,
TTN, RPN1, CRABP1, B4GALT5, APOBEC1, FNIP2, RCAN1, GZMB, GPR132, HK3, RAB44, FYRD1, TPD52, PDK2, LY6E, ACTN2, ORM1, CD52, MCTP1, CHST11, CD14, IFIT3, SLC26A9, SCARA5, SNAI1,
ATG7, APOBR, SDR9C7, ST3GAL4, CGN, HDC, GLIPR2, SLC38A1, CHN1, ARPC1B, RGL1, CDK17, AMER2, VCAN, GSTA1, FXYD5, SDCBP2, GDA, LDB1, RNASEL, CYP26B1, MYLK2, PEAR1, ACTA2, SGMS2,
MX2, DPYSL3, AMER1, LGALS9B, CYTIP, PTK6, OLFM1, ITGA1, GPR65, GCNT1, RAB31, CXCL13, C3, CNR2, S100A9, TRPV2, KLK9, CPNE2, PDGFRA, NLRP12, FPR1, HNRNPA2B1, CHD3, PPP4R4, INHBA,
JPH3, PIP4K2A, IFI27L1, HRC, SLC43A2, SLC11A1, CHSY1, MPEG1, MYH7, MYPN, ARHGAP25, COCH, CLEC5A, XAF1, LIPA, THY1, RNF149, TUBB1, MMP12, BASP1, ARHGAP26, SORCS2, FERMT3, TRIOBP, AGBL1,
PFKFB3, HNRNPCL1, ORM2, LCE3B, IGSF10, GZMH, CCL24, INPP5D, ZC3H12A, CCDC88B, MLIP, MAN2B1, GAPT, GMFG, NFKBID, TRDN, APBB1IP, STEAP4, SELP, EPS8, TNC, DHX58, SLC46A2, KIF13B, CD37,
TNNI2, HCAR2, PTPRE, IRF7, GSTA5, SP140L, MRC1, MAPK13, PERM1, PIWIL2, PLAU, ARHGAP30, CTSB, ARMCX4, LGALS3BP

Set: manip imq
